# neurodevelopmental disorder with brain abnormalities, poor growth, and dysmorphic facies

Organism: Saccharomyces cerevisiae S288C
Source: Alliance of Genome Resources disease annotations
Evidence codes: IEA electronic annotation

An autosomal recessive intellectual developmental disorder that is characterized by global developmental delay with delayed walking, impaired intellectual development, and speech delay apparent from infancy or early childhood and that has material basis in homozygous mutation in the ADAT3 gene on chromosome 19p13.

Associated genes (1):
- TAD3 (Tad3p): implicated via orthology, IEA based on ADAT3 (Hsa)

Identifier: DOID:0081099
Synonyms: ADAT3-RELATED CONDITION; INTELLECTUAL DISABILITY-STRABISMUS SYNDROME; Mental Retardation, Autosomal Recessive 36; MRT36
Parent terms: is a autosomal recessive intellectual developmental disorder
